Sanfilippo syndrome type C ORPHA:79271
Homo sapiens, Enrichr library Orphanet Augmented 2021

Set type: genes associated with a disease
Resource: http://www.orphadata.org/

Genes (101):
AGPAT3, ALAD, APPL2, ARHGAP1, ARSA, ARSD, ATF7, ATP2B4, C1RL, C6orf89, CALCOCO1, CAMTA2, CCDC149, CCDC92, CHMP3, COPZ2, CPQ, CRTC3, CST3, CTSB, CTSK, CTSO, CYB5R3, CYBRD1, DLGAP4,
ENG, FCGRT, FHIP2B, FOSL2, GASK1B, GNPTG, GNS, GSN, H6PD, HGSNAT, IDUA, IGFBP7, IL1R1, ITM2B, LAMP1, LEPROT, LRP1, LRP10, LTBP2, MAFB, MAN2B2, MEF2D, MGAT1, MXD4, NAGK,
NCSTN, NFIC, NIPAL2, NRBP2, OS9, PLBD2, PODN, PSAP, RAB5B, RIN2, RIPOR1, RNF103, SFXN3, SIDT2, SIRPA, SMPD1, SNED1, SNHG28, SNX1, SSH1, STAT2, STIM1, STX12, SUN2, SUSD6,
TBC1D20, TBC1D2B, TGFBI, TGOLN2, THBD, THBS3, TIMP2, TK2, TMEM127, TMEM198B, TNFRSF1A, TNFSF12, TNS1, TOM1L2, TP53INP2, TPP1, TRIM8, TSHZ1, UBA7, VPS39, WBP1L, ZBTB4, ZMIZ1, ZNF362, ZNF862,
ZSWIM8
